LS-1034
Homo sapiens, Harmonizome dataset COSMIC Cell Line Gene CNV Profiles

disease: colorectal carcinoma (Cell Line Ontology, CLO_0007396)

Set type: cell line
Association: gene-cell line associations by copy number variation of gene across cell lines
Measurement: copy number variation by microarray

Low copy number (2):
ELK2AP ALG1L2
